Transcription factor: AT5G05550
Organism: Arabidopsis thaliana
Source: AGRIS AtRegNet (part 1 of 3)

DAP-seq targets, PMID 27203113 (7428):
AT3G02370, AT1G74780, AT4G31310, AT3G15680, CYCP3;2, PAB4, scpl25, AT5G19230, AT1G56040, UBP18, AT1G22900, UP6, PRK5, AT5G10900, SADHU7-1, XTH21, AT2G45340, SPPL2, ATRER1A, AT4G31510, AT5G65360, GH9B18, ddf2, AT3G06780, TIC21,
AT3G07620, AT1G19000, AT5G61610, AT5G52220, AT2G37610, NPC3, ATK3, UCH3, MORF1, AT1G35570, AT1G63820, AT4G01670, AT3G28880, MEE51, AT3G51670, NTF2A, ABCG8, AT3G19690, HSD6, AT2G46850, AT5G20050, AT3G60850, ARR6, KEA1, LAC5,
AT4G11340, CID11, AGP25, AKINBETA1, MKK9, AT3G04010, AT4G32060, AT3G33058, WRKY6, PID, CYP97A3, BZIP25, CAND1, CCC1, CSLE1, AT1G23030, SRC2, AT3G01630, CNGC4, SPX4, AT2G15690, MEE11, AT3G43690, AT1G72580, AT5G06180,
AT3G22440, MYB0, COQ3, AT1G70620, AT3G27555, AT4G08960, AT1G33055, AT1G17665, TTN1, AT2G40765, ERF10, MCT2, UBC32, AT3G44326, AT3G11600, AT2G19340, FOLT1, FEY, AT5G05140, AT2G14878, AT2G30960, AT5G01200, AT1G49500, AT5G60680, ARP6,
AT1G11175, AT4G01460, AT5G18150, AT2G39975, AT3G62710, AT4G29790, AT4G23530, AT5G50290, AT3G26440, DMR6, AT2G37020, UGT74D1, ACT3, XTH8, AT1G22810, SARD1, SSL2, ckl12, AAT1, AT4G37022, AT3G23900, AT4G39570, AT5G52540, AT5G05570, EMB2766,
AT1G50000, AT2G23985, TT4, PSBO2, EXO70H4, IAR4, PGM, AT1G11100, NTMC2T4, KNAT3, AT5G62280, EDA40, AT1G21740, MTSSB, RD26, EMB2758, MES15, AT2G17055, AT3G13780, AT4G39830, CYP77A4, TIM23-2, AT1G12630, ASHR2, PANC,
iqd17, AT3G03341, mtLPD2, SK13, AT2G24545, AT4G40080, AT1G61920, AT2G33585, AT3G03680, APRR4, FLA17, AT1G08580, AT4G27350, AT5G10080, BBX28, AT1G02110, AT1G04360, AT3G54130, PDE337, UGT71C2, AT4G15240, LOH1, AGO10, HTA6, AT2G18480,
AT5G64640, AT2G02680, AT2G01920, AT5G08580, PUP2, AT2G28440, APX6, AT4G21500, PnsL2, CEN2, HAT9, AT1G77660, AT4G02250, AT4G13070, AT1G11700, AT2G36170, AT4G35730, ADT5, ELP2, AT5G59740, SIP1A, PBC2, AT4G28100, AT2G47340, OMTF3,
TUB4, AT2G15840, AT5G53830, AT1G02350, AT1G42480, MTA, UMAMIT46, FAF2, REP, TPD1, EDF3, AT5G33402, AT1G29680, AT4G12450, AT3G61550, AT3G23300, AT4G35610, BAC2, RIN1, AT2G45850, XBAT32, SGP1, AT1G65870, OPT2, AT4G37830,
AT3G26510, AT1G31220, AT2G28690, AT1G29640, AT3G25120, CHR5, HTH, AT1G73160, SIK1, AT5G10710, SPT, AT5G08200, AT5G54870, AT5G41460, XDH1, EMB3123, NHL25, AT3G23080, MO1, UGT85A2, PEP, AT2G40205, AT5G38320, AT4G37480, DUF2,
MCC1, NADP-ME3, HDG12, PGSIP5, AT5G61360, RAV2, CYP707A3, GAUT4, CIPK4, ROD1, AT1G71970, AT1G20290, AT4G18465, AT4G01575, AT4G29548, FMN/FHY, AT5G58900, PDLP8, AT4G21902, AT5G08540, CYP71B37, TIF3H1, AT1G03220, AT1G75810, JAC1,
AT2G39280, HRS1, IRE1A, AT1G21065, AT3G13275, DL1B, AT5G17750, AT3G16200, AT3G50860, AT3G50685, AT5G54970, Y14, TLP6, AT4G31830, AT1G02360, DCL4, BXL2, AT1G53370, SYNC1, AFH1, AT2G22900, AT1G33420, AT5G39770, EDA14, AT2G40420,
AT3G07140, DRM3, AT1G75388, AT5G39990, AT1G30200, FLA8, AT4G10490, AT1G09200, AUL1, BCE2, AT3G26990, PSAE-2, AT5G24318, UNE1, GCR1, AT5G23520, TT5, AT5G03700, AT3G18360, AT4G32105, AT1G21920, AT5G38380, AT3G60440, PAO1, MYB119,
AT1G15800, AT1G23300, AT3G10915, PRF5, AT5G12410, HDA7, AT5G41580, AT5G61090, AT1G77620, HAT22, AT5G48650, AT3G60300, AT1G72460, AT3G36659, AT4G00238, CYP81D4, AT4G15820, AT3G03990, AT5G19900, AT4G19400, ARR3, AT5G59945, LFY, PHT1;5, AT3G46430,
MAPKKK5, AT3G56010, NPY3, AT2G24310, AT1G08845, AT5MAT, CRF7, AT5G44860, CCB3, WAVH2, AT2G42990, SDG4, AT5G48480, AT2G45670, RFI2, CYP98A9, AT3G17020, AT1G22610, RPL4, TH9, FIS1B, AT5G22170, RABA1e, AT5G07620, AT2G01680,
AT1G58007, AT5G45850, DAN1, PR5, ICME-LIKE2, AT4G25150, AT3G47040, PIN1, AT4G35985, AT2G07827, AT4G00890, SNRK2.7, AT5G37710, GAUT11, Pol{lambda}, COR314-TM2, GH9C2, AT1G55140, ARP4A, GPAT4, AT5G19930, RUL1, HSF1, AT4G12290, AT4G32480,
RHA3A, ERF6, AT3G58090, AT2G41380, AT3G17460, AT1G62450, AT1G66180, DGS1, PPOX, CSLD3, AT1G21830, ENA, GLIP1, MS5, NAC053, AT1G09750, AT1G73120, CYP722A1, ADR1-L1, CDS4, TSK, RHA2A, CSLA02, CGR3, AT3G49925,
AT3G05990, AT1G16445, AT5G27470, AT4G24050, ABCG19, AT5G27750, AT1G24140, PFK2, AT1G14270, AT5G47170, AT3G48660, AT3G49410, AT5G49040, MGT10, ATX2, AT2G21090, AT1G18830, BGAL9, AT3G49140, GBF4, AT5G14720, AT5G19050, EDA1, AT5G12190, AT1G03640,
AT5G52410, AT2G02400, AT5G15060, ASA2, PUB19, AT1G69070, AT1G05310, AT1G43245, SRS6, EDA5, AT5G23330, AT2G46320, AT2G05290, AT1G32172, NIP6;1, UMAMIT10, HB-7, FdC1, RUS1, PMSR1, AT3G10030, CPSF100, CINV1, AT5G49560, HVA22K,
AT4G02220, bHLH121, PP2CG1, AT4G25730, FUT13, AT5G02640, PRR1, SFC, AT4G13400, AT2G14830, AT2G33855, AAE1, AT2G23755, AT1G77150, NPU, ABCB2, AT5G41850, TAF8, AT5G02160, AT3G43740, AT4G20880, AT4G03180, AT1G13670, AT3G61320, AT5G05090,
AT1G68260, AT3G44150, AT5G42120, CXIP1, AT4G26670, B73, AT1G60380, AT1G17830, AT2G27480, AT4G36680, LCR43, AT1G02965, AT1G48970, ABCI18, AT1G19190, AT3G58670, AT2G22122, TCP11, FLA20, AT4G34480, AT2G31390, MYB77, EDA6, ADK, AT1G04480,
SCL8, IPT5, AT1G15710, CPK21, AT4G26980, SCRL10, AT2G44400, TH1, AT5G39785, AT4G05070, MRH1, 2-Cys Prx B, AT3G57400, AT5G50350, ARP5, MLO5, ZAT6, AT5G11310, AT5G65560, CRK4, PLL4, AT4G33870, MP, RTFL11, SRPK4,
AT4G14270, NDT1, AT2G01610, AT5G04310, HTA13, NCED9, PUP19, PLSP1, AT2G16660, AT2G34840, AT3G43654, AT5G60800, AT4G29450, AT3G57010, CM3, AT5G61880, AT3G06980, AT5G48590, MKK10, GALS1, TBL24, NHX5, RALFL5, AT4G16790, GAE6,
AT3G16710, AT1G72010, TET12, EFE, ZFP8, AT5G60700, AT1G73850, AT5G63830, AT1G01310, AT4G12700, PGP10, AT3G61680, AT1G49475, TK1a, AT2G30220, AT5G42960, AT5G02220, AT1G54850, AT4G29000, ABCC14, MAPKKK21, AT3G49200, AT2G24395, NST1, AT1G59725,
GLIP3, AT2G42080, MEE48, AT3G57540, AT1G30130, EXPA14, HPR3, AT4G19970, CS26, MT1C, HB22, AT3G59080, AT4G12115, AT1G11112, AT2G35470, AT2G42760, AT5G54540, AT5G38212, LHB1B1, CYP72A7, AT4G29700, AT5G65300, 2A6, CYP79B3, AT5G16340,
AT4G26820, scpl5, PLA-I{gamma}1, AT1G11380, FER2, AT1G12570, XT2, NF-YB11, AT3G02740, ALB3, AT5G22730, HIPP27, PSAD-1, PLDGAMMA1, YUC5, AT3G11740, AT3G11530, ASPG1, AT1G21540, BRL3, AT5G59210, AT5G18390, MIR777, AT4G39720, PSBQ-2,
AT1G76960, CYP81D1, ABCG34, AT3G28695, AT4G24030, Tudor1, VAMP727, AT2G46100, AT4G21060, AT1G23980, AT4G01023, AT1G04660, IRE, PIN3, AS2, AT3G46630, AT4G09452, ILP1, KMS1, AT1G75770, AT4G26210, AT2G01710, NHL8, AT1G51160, AT1G22860,
ENODL14, RUB3, AT1G20790, AT2G42660, AT3G52800, AT5G56960, AT4G26490, AT2G48060, AT5G03850, AT1G75710, AT3G33055, DPMS1, TCP14, CRK42, AT1G32290, AT1G05370, AT5G55720, AT5G54660, MAPKKK9, LBD20, AT4G25410, AT1G25570, AT5G40250, AT5G09720, AT1G51645,
AT5G66580, AT1G01570, AT1G09250, AT5G07960, FU, EMB3114, AT5G27690, AT3G27130, AT4G16490, AT5G48500, GH9B16, AT4G33960, AT5G47150, AGO1, AT3G13670, AT5G54890, WRKY17, HSL1, PNM1, AT4G16748, AT5G66607, AT5G51630, CYP86A1, AT2G19410, EXPA4,
TRM20, AT5G38650, GRV2, AT1G48490, AT4G24130, BAM1, EMB1270, AT4G22190, LEW3, OFP7, AT2G07550, RGA1, AT1G52140, AT5G44710, AT1G66190, AT4G29590, AT2G43830, APY1, AT1G75290, ftsh9, AT2G45315, AT5G24460, RPL, EXO70G1, AT2G24550,
NAGS2, AT2G24660, OPR3, ARF9, DiT2.2, AT3G27325, HB30, AT1G14450, AT1G52530, AT4G12410, MIF1, NCED2, AT5G61590, CRR3, AT1G48315, AT1G25300, ICS2, RPN5B, OPT5, RABA6b, AT2G14115, MRH2, AT4G00390, AT5G22320, AT2G23348,
AGL99, AT3G47250, AT5G15220, AT1G64260, AT3G13440, AT4G20040, CNI1, PEP7, BPEp, NRP1, AT1G54890, AT3G60897, AT3G11110, AT5G37310, WOX2, ATI1, AT3G52860, ARAC5, AT2G30350, AT1G11770, AT5G41992, AT3G05180, AT2G30550, AT3G23840, NAC075,
AT5G66790, AT1G62790, LHCB3, AT3G02820, AT3G10930, AT1G68080, WRKY58, WRKY19, PMAT2, AT3G56880, AT3G50650, MAF3, AT3G10350, CYP94C1, AT3G49160, ANL2, FLS4, GL22, AT4G32670, AT1G64530, AT2G23690, ROC5, PCS2, AT4G31150, AT3G62620,
AT4G23930, AT5G26700, CYP86A4, DD46, AT4G08340, AT3G03970, AT1G20890, AT4G12520, AT5G11070, AT1G02710, AT1G65990, AT3G11470, AT1G13990, CRF2, NET2D, HSF3, AT5G24970, PDCB4, AT2G41178, AT3G55290, AT5G53440, AAP1, ARL2, STP12, FLS2,
AT1G63100, F8H, AT4G01000, AT3G26820, AT1G15480, CLT3, AT5G26710, ACX2, COR27, AT2G41160, AT3G15570, CAK1AT, HKL3, AT1G29790, RAE1, AT5G19060, AT1G14230, AT4G15890, ATL5, ABCC4, AT5G05550, AT1G79740, TLP2, AT3G45630, AT4G39320,
CYP72A15, CSLD4, AT1G77885, NDC1, AT1G01440, FMO GS-OX4, emb1187, PAB6, AT5G31770, AT4G15953, ATL4, AT5G27710, HAF01, OSB3, AT1G72500, MPL1, AT3G62310, AT3G10180, PUB22, GATA20, AT1G80580, ACA8, QWRF9, LINC4, FCLY,
NAC073, AT4G01240, TAT3, AT1G06690, AT4G13180, WHY3, MEE62, AT4G12130, AT5G65100, BAG3, PTAC16, AT2G23321, AT4G28330, AT3G26730, AT5G45490, ADT2, AT2G04110, OTP80, AT1G75400, AT4G10720, AGP4, AT1G64590, AT3G52960, AT5G63080, AT5G64320,
AT3G26720, S1P, ESM1, PCNA1, PDX1.1, AT1G64583, AT3G13140, AT1G10580, TRP1, AT3G19080, SDF2, AT2G33250, POR, ERD5, UMAMIT3, AT1G80630, OBP1, AT1G48990, AT4G16510, AT1G62950, AT5G22120, AT2G01008, AT1G28180, AT2G23300, MMP,
AT3G27110, AT4G11450, AT3G01060, AT3G54085, AT3G17160, SMZ, DiT1, AT1G05520, FT1, AT2G34340, AT1G51900, HSD3, AT1G69710, NFXL2, AT5G59613, AT1G20500, RST1, SCPL12, AT5G02140, GPCR, FK, AT4G03030, AT3G12460, ABCC10, AT5G63630,
CHC1, AT2G38640, PP2-A14, AT2G45360, c-NAD-MDH2, AT2G27770, AT5G65685, VPS41, AT5G16860, AT2G01330, PSAG, PDK1, AT59, CB5-C, BZO2H3, AT1G62130, GRP16, AT4G39952, AT5G37400, AT4G00980, emb1129, SWI3B, AT3G57500, BZIP60, TPPH,
NHX8, UMAMIT7, NADP-ME2, AT1G67325, RLK, AT3G13740, AT3G15760, PHT1;6, AT2G44770, NAC061, PSP, AT3G29330, AT1G07200, AT3G09630, AT5G06060, LBD16, MYB120, CMPG2, TRM17, RFO1, AT4G30993, AT5G44320, AT3G53840, AT5G25580, AT1G44890,
BT2, AT5G46910, AT1G75050, FTSH6, ATL8, AT4G39200, AT1G80120, ATLIG4, AT5G47400, NRPA1, AT2G41990, AT2G03850, AT2G47950, AT1G70000, RPT2, AT3G44450, MTO2, AT1G15530, AT2G35170, AT4G27660, AT3G48120, CDEF1, AT4G35655, AT4G10925, AT1G33612,
AT3G29150, SNL2, AT3G27420, AT5G65620, DEL1, AT3G45965, PLL2, ABCG6, CIA2, MVP1, FH8, AT1G12130, AT1G38131, AT1G01490, AT1G23149, CBF4, ABA1, AT3G03440, GRP19, ASA1, AtRZ-1c, MT2A, TMM, AT1G14570, AT1G19140,
ETP1, AT4G26370, BIP1, AT3G17030, JAL34, AT4G16155, AT4G17085, DOF4.7, AT3G18215, AT2G22530, OFP1, ORC3, AT4G00610, PNT1, AT4G36470, AT5G51930, AT3G15110, AT4G22758, ATBFRUCT1, PDE247, AT2G17975, ZF1, AT2G21130, AT1G73620, AT4G12230,
TPS8, AT3G45940, ROPGEF4, ROPGEF1, SWI1, AT3G14880, AT3G62580, NATA1, EIF4E, GIS, GA2OX2, AT1G04445, RPS10, AT4G32960, CSR1, AT3G48550, AT5G17380, AT1G07728, AT5G51470, AT5G15120, AT3G63052, AT5G03000, AT4G02720, XTH16, AT1G56310,
AT1G48960, GAF1, AT5G59250, AT1G58050, FAP1, AT3G53560, AT3G58770, AT4G40070, RER1, ARA12, ATB' ALPHA, AT1G33330, AT1G66130, AT1G47330, AT5G04860, DRP4B, AT5G40030, AT2G37585, AT1G12050, AT5G65660, AT5G54630, AT3G19900, PUMP1, LPA66, TT7,
TTA1, COL3, AT3G07210, CHB3, AT4G33970, LSF1, MAP1B, WRKY47, AT1G76110, AT3G11591, AT3G04140, AT2G37650, RPS1, AT2G17880, AT1G67860, AT2G11005, AT-HSFB2B, AT1G54020, AT2G42650, tny, SKIP4, AT2G14860, HAG2, AT5G38520, AAP4,
AT4G30780, JAZ3, LATE, AT5G67150, ZIP11, AT1G52560, AT4G27657, COB, AT3G16510, AT1G24310, PRX52, AT2G04080, TIP, AT4G36980, SUC5, RALFL34, WRKY54, ASY3, AT3G52105, AT2G31990, TIP2;2, NMT1, AT1G56220, AT5G52530, AT3G25060,
NRT2.4, LTA2, AT4G03115, AT2G41705, EMB2369, AT4G16980, AT3G03460, AT4G19900, AT4G18422, AT3G22550, AT2G20010, AT3G23700, AT3G19870, AT4G38310, AT1G59850, AT1G62660, AT5G45640, AT4G39560, AT5G11650, AT4G08895, AT2G24350, NAC083, ATL6, CRR2, AT3G16010,
AT1G69950, AT1G18280, NAC077, ECHIA, NF-YB5, AT2G09970, TAAC, AT3G46990, CYP86A8, CYP72A14, AT1G36320, ATCHX13, CXE20, AT4G37440, AT1G09520, AT3G04550, AT3G59950, NGA4, SK18, AT3G57380, MIR837, AT4G15030, AT1G02681, AT3G41761, AT5G40140,
AT1G27930, TRM3, GPX8, AT1G21680, AT3G55820, AT5G19570, AT5G24680, AT1G52615, AT1G76705, AT3G04890, AT5G51170, AT4G37420, AT1G56020, DL3, AT3G57830, SCRM2, AGD15, BZO2H1, AT5G07140, scpl17, AT5G54000, AT1G02575, MLP423, emb1513, Rap2.6L,
MOT1, SHA, AT1G14970, BLH3, AST91, TIFY8, LUL3, HTA10, AT5G66960, AT4G35850, AT1G52320, ALG10, CAM1, AUG6, AT5G65340, CRK, AT4G13100, AT1G75190, AT3G61820, AT1G05020, AT5G63500, AT4G27870, AT1G30282, FTRA2, AT5G41810,
AT3G55080, iPGAM2, AT1G61930, AT2G18090, AT2G44730, AT4G34270, GRP20, AT3G11180, AT2G37362, FTSH12, AT5G02550, AT5G54165, AT3G16851, BSL1, AT3G17640, AT5G60160, AT1G22850, AIF1, AT5G14030, AT5G65400, MIR822, PLDDELTA, AT1G75490, BMY2, GLN1;4,
SNRK2-8, AT5G19340, AT5G04680, PFA-DSP2, AT2G41470, MAT3, AT3G01360, AT1G07030, AT2G28725, MIR158b, CAMBP25, AT1G25550, CKX5, ABCG12, LGT8, AT3G60200, TPLATE, AT2G35760, AT1G14460, SETH1, AT3G55840, AT3G44798, AT5G51800, PUB38, NPC6,
AT4G39790, AT3G16800, AT2G18330, PES2, EC1.3, AT5G10850, AT1G31960, AT4G08940, CIB22, PEX6, CAS1, PDE320, AT4G29650, AT5G52180, AT4G23720, AT2G47560, AT5G62820, AT3G52570, AT1G13160, AT3G06340, ATPMEPCRC, AT3G27350, AT5G42420, AT4G18340, AT1G48100,
AT1G11120, GGT2, AT3G16175, AT3G21790, AT1G14200, EMB2816, LDL2, EXO70H3, RECQ4A, NHL2, AT1G79170, AT1G18360, AT2G16270, AT1G21610, bZIP19, AT1G22540, AT5G60150, AT4G26120, MRH6, UBP10, BSK9, AT1G12800, TPP, AT4G08220, AT2G19350,
PERK7, ABCB19, SGF29a, AT1G12500, AT3G17950, AT4G14805, WAG2, AT4G01410, AT1G78860, AT1G48360, MSH6, AT5G50420, AT3G07540, AT1G31670, BOA, RGF6, AT4G19140, AT1G74060, AT4G23620, AT1G55675, AT5G05530, AT1G57540, AT4G08850, AT4G22320, GATL6,
MTO1, AT3G05510, AT5G59790, ICL, AT1G29240, AT1G32690, GAE3, AT5G63100, NF-YC5, AT4G29240, AT1G32760, AT1G79260, AT1G75970, AT4G12590, AT5G66780, AT1G72880, AT1G07040, AT4G22760, AT3G10780, ARF17, AT5G66455, AT5G07950, WRKY69, PTAC13, AUG5,
AT4G08170, AT5G52980, AT3G49744, AT1G77122, AT2G42450, AT1G05660, AT5G48040, AT5G40020, AT1G18680, XYLT, NSF, CYP94B2, AT1G32520, AT1G70590, AT3G13277, AT4G37432, RLT2, AT5G50860, CXE18, ROH1, AT3G52030, ASG7, AT3G50270, SDH2-1, AT5G28830,
AT5G59650, AT3G07790, AT2G20480, NAC062, MIR858a, CYP81F4, UVH1, RNS2, MCT1, AT2G18340, TO1, HSPRO2, AT4G09810, AT3G26670, AT3G62590, H2AXA, ABO3, ARR7, AT1G64050, AT1G34570, AT4G14740, AT1G80180, J20, AT3G44220, AT1G73980,
COL4, AT3G44430, ERF2, AT5G28740, AT2G37370, PEX7, LECRKA4.2, AT5G45910, LPPbeta, ZIP12, AT2G33840, AT2G44430, SUR1, AT4G00530, AT3G47980, AT4G08867, AT4G02090, LAC16, AT4G25710, AT5G10190, AT1G45230, TPS9, UBP16, AT4G34950, LHCB6,
AHL1, RCD1, VAMP713, AT3G50430, NHX6, AT5G16420, AT1G19690, TT12, AT3G42860, AT4G29950, MUR1, XT1, AT5G22140, AT5G31804, AT2G41960, CYN, AT2G17490, AT3G02100, AT5G35100, AT4G37660, AT1G70550, AT5G12920, AT3G26800, AT1G69910, AT1G77790,
ATGSTF13, AT5G18710, LPA1, STP14, CYP81D3, AT4G27654, ATSAC1, AT5G41140, AT1G10865, TT8, IPT1, DIT2.1, AT3G19230, LDA, MEE32, DCP5-L, AT1G20225, AT2G20780, AT5G57785, AT3G62920, AT4G32780, AT5G17570, 4CL1, AT1G10320, AT1G76250,
ATG6, AT4G39230, AT5G35160, AT4G14240, AT1G72600, AT3G17340, STZ, PAP9, scpl48, AT1G03760, ZYP1a, COPT6, AT2G45260, AT1G24130, AT1G23150, AT4G38940, AT5G16300, ELO3, JP630, AT5G26582, AT4G21770, AT4G17700, VTI13, ORP1C, TIC110,
AT5G18320, ATE2F2, AT4G29530, EXO70D3, CKX4, AT5G36240, ESP4, AT4G00870, AT3G43270, AT3G11690, AT5G15400, EMB269, AT4G19730, AT2G36220, AT5G20080, WES1, AT2G30620, EDA8, AT2G47710, AT3G53940, AT1G11125, GLN1;5, AtATG18a, AT1G19025, AT3G26610,
AT2G26800, DEAR2, AT1G20132, AT5G02430, ENODL5, AT5G67020, SNRK2.9, BCS1, AT5G25590, AT2G33730, AT2G37200, PUP14, AT5G01940, AT4G24630, KCS1, AT2G27080, AT2G25100, IRX14-L, NRPD2B, AT4G04990, ROC3, SGR4, AT1G30700, AT2G22600, CP1,
SmD3, AT3G61360, AT3G62640, AT1G27670, CPK23, HCF243, AT4G10750, AT5G07030, CSD3, AT1G62305, AT4G02405, AT1G71170, PDE345, AT5G63135, AT2G36570, SYP43, AT3G49350, LARP1b, AT1G49000, AT4G26830, AT3G47680, EXPA10, AMK2, AT1G18120, AT4G31520,
HB28, AT5G03130, CPK30, SCO2, TH8, GPX6, HMGA, CRSH, ADAP, EXPA6, AT1G54050, CSP41A, AT1G76140, AT4G36210, AT5G45920, AT5G57300, SYNC3, AT4G12070, AT5G11570, PHT3;3, AT1G14300, emb1027, AT3G53390, GATL7, AT2G21230,
AT1G26500, UGT84A2, NAM, AT5G62140, PMEPCRF, AT5G58400, AT5G23575, AT5G24000, AT5G56880, RRG, HOL3, AT1G63830, AT2G40095, scpl35, AT3G49220, AT1G53060, AT2G35260, AT1G77420, PGL34, PME5, EXO70F1, AT1G67340, AT1G48170, AT1G77770, IAA19,
AT5G03930, AT4G29030, RVE1, AT5G01710, AT3G21540, AT3G49162, AT3G54270, AT1G47640, AAK6, AT1G69252, AT3G56300, AT2G16990, AT5G13100, AT5G61310, TPR8, AT2G36320, AT2G32380, GAE2, AT3G09360, PLL5, AT1G62680, AT2G07811, POB1, AT5G42500, AT4G22830,
SEOR1, AT5G59070, XXT4, CSLA11, WRKY8, COG0212, AT3G50850, AT3G56460, AT4G15960, AT1G72620, AT3G27630, AT1G17850, AT5G51740, AT5G26970, AT4G04925, AVA-P2, DEG9, AT1G32970, CHR4, AT2G23672, AT4G15970, GLCAK, AT1G21695, TAF12, RLP44,
AT5G57150, AT5G51220, AT5G63350, ATRER1C1, NAC060, ABCB26, AT2G05300, AT2G17170, AT1G34630, DRNL, AT3G60450, KAT5, AT1G11540, AT2G34510, AGY1, AT3G22800, AT3G21810, PHT3;2, AT3G63390, AT4G30230, AT5G66770, RDUF1, RIE1, GH9B6, AT3G48298,
GTE2, AT2G39020, SYP41, EXO70H8, AT5G24500, XTH29, CHAL, AGP22, AT1G15840, MYB97, EMB2763, AT3G15356, AT5G66560, AT3G49400, TRS120, BLH2, SAP5, AT4G06718, SAR3, AT3G43715, RECQL2, TMAC2, AT5G42140, AT3G46110, AT3G60410,
AT2G25790, AT2G37555, AT1G29670, AT1G22350, PGP1, AT1G68330, AT1G28140, UMAMIT45, HB24, AT5G48560, AT1G01500, AT2G45600, AT5G18210, AT1G28695, EMB976, AT5G39220, AT5G42570, AT1G66245, AT3G20640, LOL1, AT3G03230, AT1G52618, COPT2, AT4G35660, AT3G14067,
AT1G61540, SPX1, SWA1, AT2G28200, AT2G47480, MEE59, MAMI, AT2G42750, HB4, AT1G14090, sks14, MGT4, VDAC2, AT1G47310, AT5G45630, AT3G18020, CRR28, AT3G09020, AT5G39370, MURE, RCY1, CYP71B20, TCP2, AT4G13840, AT1G77200,
AT2G29660, AT1G74770, RFC3, EIF4G, CIPK22, AT1G71691, AT1G06990, CYP705A21, AT5G18340, KCS4, AT1G45110, VIP1, AT2G27130, SUVH2, AT4G08800, AT5G24430, AT4G22730, AT4G19450, HDA15, AT2G42130, MIR168b, AT1G10660, NF-YA2, AT4G09580, AZG1,
AT4G17975, AT1G19620, MES5, AT5G44680, EMB25, CYP82C3, AT1G03700, ISPF, AT3G51470, AT4G10630, PGL5, SRS2, DCI1, TLP8, AT1G57580, AT5G63550, ABAP1, FES1, NF-YA10, AT1G19290, ABI2, AT5G07570, AT1G74458, AT1G71210, PTB1,
AT1G55830, bHLH39, CCR3, AT5G18220, AT1G07280, BGLU25, AT5G40600, PDV2, AT2G35430, AT3G22180, DEG10, AT5G12120, AT2G45620, AT1G12423, AT2G19750, NDB2, AT2G32470, RALF23, AT4G02580, PP2-B14, AT2G40530, AT2G23210, GolS3, AT2G37670, AT5G35753,
AT2G15327, ERF4, AT3G21300, AT3G47190, AT2G25800, AT1G19200, NdhU, AT1G63240, AT4G24610, LPPepsilon1, AT4G21920, PRPL35, FMO1, AT5G04000, AT1G21670, MGD2, AT1G16950, AT5G61470, PRE1, KCS6, AT1G02270, AT4G01570, AT5G07420, AT4G35130, AT3G26470,
AT5G14850, Hop2, AT4G25940, AT3G28918, AT5G45275, ENODL20, AT5G37790, AT5G67200, IMPL2, BRH1, PUR ALPHA-1, AT1G62850, CAMS1, BT1, NMNAT, RLK4, BLH8, WDR5a, AGL77, CSLD6, AT1G56300, AT1G03050, EMB1241, AT1G72810, AT4G15120,
ERF13, ESK1, EDE1, AT3G10810, AT1G71710, YSL7, AT3G60490, KNAT5, AT1G34010, AT3G47200, AT5G12050, CPSF160, NF-YC6, CB5-E, NDL2, MAKR3, AT5G03795, STI, ENOC, NRAMP4, AT5G52580, AT5G08240, AT1G63840, AT5G17100, AT3G12350,
AT5G43240, PRA7, ACS7, AT2G47960, EX1, AT1G05205, AT3G06130, ABCG43, FYD, CUL4, CCP2, AT5G65520, GEA6, AT4G22940, AT4G30670, AT1G60630, AT5G10750, ATS, AT4G40042, AT1G55100, LAS, AT4G03600, GLDP2, AT2G18190, AT4G13000,
AT5G43400, AT2G04235, AT4G40020, 5PTASE13, AT1G53290, PARVUS, MGT5, AT5G14370, AT2G32350, AT2G46995, TUB6, MPK3, LBD40, MAPKKK19, AT1G36940, BST1, scpl40, WOX12, F3H, GPAT9, AT4G37530, UGT71B5, SLY2, AT5G63905, AT4G17390,
AT1G60230, GSTU5, GA2OX4, CYP76C1, MBD13, AT1G77500, RP2, AT5G49680, AIR12, AT2G41610, AT4G22580, BIN4, AT3G07910, AT3G09032, AT3G53430, LOB, AT1G78780, RBL3, AT1G03140, AT1G14600, SPL, PP2-B1, AT1G25400, AT4G25290, AT2G20590,
TRFL5, AT5G58930, PUM21, PYL1, AT2G36470, AT4G13050, FRA3, CLH2, AT2G31920, AT1G22882, AT3G59052, AGP23, RH20, AT3G14240, AT2G02061, AT4G23030, AT3G01400, AT1G04000, AT1G66480, AT3G52990, AT5G55180, AT1G65720, CRF5, AT3G63020, AT5G10760,
AT5G49110, LBD19, IMK2, AT1G04778, MAPKKK16, ATPMEPCRD, NP3, AT5G59000, ESP, IBH1, AT2G34810, AT4G20830, AT2G46490, NHL12, AT5G25470, AT5G01280, AT3G04600, AT3G27200, AT4G21730, CYP87A2, AT3G25590, AT4G37895, AT2G25130, AT5G12940, AT2G43440,
AT5G58610, AT1G69587, AT1G52565, AT3G09580, ATK4, MOT2, AT2G20060, AT4G24590, AT2G31902, LSP1, AT5G20820, RMA3, BCA4, AT2G24620, AT3G22980, RABA6a, AT4G37130, AT3G04820, AT2G05294, AT3G16280, AT3G15180, HSFB3, UMAMIT9, AT5G53750, AT4G02055,
AT5G04920, RSW10, AT1G48780, AT5G63370, NIMIN1, AT1G09550, AT1G73710, IPMI1, LCL1, AT4G24970, AT3G42148, AT1G19230, AT2G18876, AT1G49150, PERK5, AT3G19550, AT1G20380, AT1G71730, AT2G42900, AT3G01435, ATATH8, AT5G02850, AT3G51340, AT5G02970, NAC038,
BSK1, AT3G03320, CXE13, TOM1, AT3G57590, FLC, AT1G02810, PSRP6, AT1G49850, GATA1, AT1G05380, DELTA-TIP, AT1G53633, CLPR1, AT2G01020, AT2G36030, MED32, AT5G01970, AT4G27652, AT1G07830, PSRP3/1, MYC2, AT1G67930, MSL5, AT1G01540,
PIS1, MES16, AT5G24170, iqd32, NRT2.7, SYN1, CLC-F, BKI1, AT1G75460, AT3G63460, AT5G26110, UBC20, AT3G19990, AT3G59840, MCM2, AT3G06770, EXPB3, HDA18, AT3G14220, AT1G47900, AT3G16530, AT5G38890, AT3G15710, IQD27, AT5G04810,
AT3G63095, AT2G33550, AT3G25610, SPL10, AT5G58030, AT2G31690, CYP94B3, EIF4B1, SPD1, AT4G27290, AT1G34640, ABCD2, AT2G35460, GH3.3, PLA-I{beta]2, APL4, AT5G62580, CLT2, AT5G18970, HB18, NF-YB13, BAG1, PAP3, ENODL19, AT2G32630,
ARO3, GT18, AT5G05790, AT2G41231, UGT85A4, EMB2296, AT3G53960, RAD50, AT3G01472, AT3G29644, WRKY28, SAUR21, AT1G11880, PUB26, RGL1, AT5G03560, AT4G36440, PUB39, AT1G80520, GAUT1, AT3G58660, ZFP6, AT5G19030, PHOT1, AT3G55350,
TIM44-1, AT3G13228, AT3G42150, AT3G28700, AT5G57181, TLP-3, CPSUFE, NTF2B, EMB2261, AT5G58720, AT3G49668, AT3G56570, AT5G64855, UCP3, MYB6, UMAMIT1, SKIP2, AT2G36970, AT4G24480, CP31B, SGP2, AT1G19480, AT4G15520, INT2, BEH2,
SOBIR1, AT1G79190, AT5G50030, AT5G23700, AT4G38700, AT2G46940, AT1G10400, CKX7, AT3G12050, RKP, FCA, CRF6, AT5G13590, AT4G02370, MLS, HBP5, AT1G12244, IDH2, AT2G37440, CDC48B, AT4G33070, BAP2, ASN1, AT2G36130, RIPK,
AT3G03270, AT4G25320, NLP7, RPT5A, AUF2, AT1G44820, AT3G06890, SCL33, AT1G30940, BZIP49, VHA-A1, AT5G19370, AT4G18540, AT5G46530, HPY2, AT5G60285, SIR, AT4G22290, ABCG2, MIR398c, MKK4, AT1G74410, AT1G19370, AT4G31650, SSP5,
AT4G30260, AT1G64190, AT1G68568, SBTI1.1, PRXIIF, ATL15, AT1G71690, CNX5, CRR42, AT1G77310, SHM7, AT2G44420, AT5G46220, AT1G55805, CYP94D1, UMAMIT8, AT3G15980, ASIL2, AT5G03810, AT3G27700, SEP2, GATL5, TBL5, AT3G05110, TBL25,
Hsp70b, GA1, PDV1, AT5G65850, PYL12, CYP708A1, AT3G27880, AT4G20820, ATAF1, GPP1, AT2G28400, AT5G49525, PIN7, AT3G21400, AT3G51180, HAI2, AT3G04950, AT3G25160, AT1G71460, PSAH-1, MAKR5, AT5G67090, RK3, SRFR1, NANA,
FLS3, COR15B, AT4G33560, GH9C3, AT5G23390, RBX1, AT3G05280, MTM2, IAA15, ARI8, AT3G16670, AT5G54585, AT5G49580, AT5G27860, PAL3, PIRL2, STRS1, AT2G32020, AT4G28420, ATL63, AT3G42660, AT3G60320, UKL2, AT1G51310, AT4G18650,
IPT2, AT1G19210, AT2G45135, AT1G21651, MES10, AT3G30160, AT1G77260, AT5G16090, SULTR3;2, AT4G25770, AT1G17160, HAM4, F2KP, AUF1, AT1G02405, CRK23, UMAMIT11, TRM27, AT1G76240, AT2G03240, NAC058, AT1G10585, PSBO1, AT1G11740, CLUB,
AT5G19070, AT3G26935, AT5G39980, AT2G21180, LCR28, AT1G11145, ABO5, AT2G45290, AT3G03350, BZIP17, MSRB3, AOC2, ABCI7, AT5G66810, AT5G41920, ARC5, NAC102, AT2G18245, AT2G03260, AT4G29690, AT1G69210, PLPB, AT1G53530, AT5G19510, AT3G09890
